Organism: Homo sapiens
Source: Gene Ontology annotations
Aspect: molecular function
Evidence codes: IEA electronic annotation

Genes annotated directly (1):
- SAMHD1 (SAM and HD domain containing deoxynucleoside triphosphate triphosphohydrolase 1): enables, IEA

GO term: triphosphoric monoester hydrolase activity
Catalysis of the hydrolysis of a triphosphoester to give a triphosphate group and a free hydroxyl group.
Identifier: GO:0016793
Parent terms: is a phosphoric ester hydrolase activity
Child terms with annotated genes: dGTPase activity (1); deoxynucleoside triphosphate hydrolase activity (1)
